developmental and epileptic encephalopathy 111
Xenopus tropicalis, Alliance of Genome Resources disease annotations

A developmental and epileptic encephalopathy that is characterized by early-onset refractory seizures, global developmental delay, hypotonia, impaired gross motor development, impaired intellectual development, and absent speech and that has material basis in homozygous mutation in the DEPDC5 gene on chromosome 22q12.

Identifier: DOID:0051083
Synonyms: DEE111
Parent terms: is a autosomal recessive disease; is a developmental and epileptic encephalopathy
Evidence codes: IEA electronic annotation

Associated genes (1):
- depdc5 (DEP domain containing 5): implicated via orthology, IEA based on DEPDC5 (Hsa)
